Organism: Homo sapiens
Source: CellMarker 2.0
Tissue: Bone marrow
Condition: normal

Marker genes (2):
- KLRF1 (killer cell lectin like receptor F1): experiment (PMID 34349096)
- XCL1 (X-C motif chemokine ligand 1): experiment (PMID 34349096)

Cell type: Cytotoxic natural killer cell, Bone marrow
Papers: Dysregulated hematopoiesis in bone marrow marks severe COVID-59. Cell discovery 2021 (PMID 34349096)
